Organism: Homo sapiens
Source: Enrichr library Orphanet Augmented 2021
Set type: genes associated with a disease
Resource: http://www.orphadata.org/

Genes (101):
- WIZ (WIZ zinc finger)
- PCBP2 (poly(rC) binding protein 2)
- KHSRP (KH-type splicing regulatory protein)
- NSUN5P2 (NSUN5 pseudogene 2)
- INO80E (INO80 complex subunit E)
- SETD1A (SET domain containing 1A, histone lysine methyltransferase)
- ZMIZ2 (zinc finger MIZ-type containing 2)
- HNRNPH3 (heterogeneous nuclear ribonucleoprotein H3)
- ZC3H18 (zinc finger CCCH-type containing 18)
- PRKCSH (PRKCSH beta subunit of glucosidase II)
- HNRNPUL1 (heterogeneous nuclear ribonucleoprotein U like 1)
- PDAP1 (PDGFA associated protein 1)
- TMEM259 (transmembrane protein 259)
- KHDRBS1 (KH RNA binding domain containing, signal transduction associated 1)
- ZNF598 (zinc finger protein 598, E3 ubiquitin ligase)
- SF3A2 (splicing factor 3a subunit 2)
- SAMD1 (sterile alpha motif domain containing 1)
- HNRNPL (heterogeneous nuclear ribonucleoprotein L)
- CNTROB (centrobin, centriole duplication and spindle assembly protein)
- RPL28 (ribosomal protein L28)
- DDX42 (DEAD-box helicase 42)
- SRRT (serrate, RNA effector molecule)
- PTBP1 (polypyrimidine tract binding protein 1)
- SRRM2 (serine/arginine repetitive matrix 2)
- SMARCD1 (SWI/SNF related BAF chromatin remodeling complex subunit D1)
- ATG4B (autophagy related 4B cysteine peptidase)
- DDX39B (DExD-box helicase 39B)
- KRI1 (KRI1 homolog)
- CPSF4 (cleavage and polyadenylation specific factor 4)
- MTA1 (metastasis associated 1)
- U2AF2 (U2 small nuclear RNA auxiliary factor 2)
- YJEFN3 (YjeF N-terminal domain containing 3)
- CCNL2 (cyclin L2)
- RBM17 (RNA binding motif protein 17)
- ARHGAP33 (Rho GTPase activating protein 33)
- UBTF (upstream binding transcription factor)
- HNRNPA3 (heterogeneous nuclear ribonucleoprotein A3)
- ANP32A (acidic nuclear phosphoprotein 32 family member A)
- KAT2A (lysine acetyltransferase 2A)
- VARS2 (valyl-tRNA synthetase 2, mitochondrial)
- EWSR1 (EWS RNA binding protein 1)
- HNRNPM (heterogeneous nuclear ribonucleoprotein M)
- LUC7L3 (LUC7 like 3 pre-mRNA splicing factor)
- RHOT2 (ras homolog family member T2)
- PABPN1 (poly(A) binding protein nuclear 1)
- CLASRP (CLK4 associating serine/arginine rich protein)
- RNF220 (ring finger protein 220)
- SNRNP70 (small nuclear ribonucleoprotein U1 subunit 70)
- SF3B2 (splicing factor 3b subunit 2)
- DOT1L (DOT1 like histone lysine methyltransferase)
- PELP1 (proline, glutamate and leucine rich protein 1)
- TAF1C (TATA-box binding protein associated factor, RNA polymerase I subunit C)
- STK25 (serine/threonine kinase 25)
- FBRSL1 (fibrosin like 1)
- FUS (FUS DNA/RNA binding protein)
- SUGP2 (SURP and G-patch domain containing 2)
- RABL6 (RAB, member RAS oncogene family like 6)
- ZNF579 (zinc finger protein 579)
- DAZAP1 (DAZ associated protein 1)
- SFPQ (splicing factor proline and glutamine rich)
- SF1 (splicing factor 1)
- INTS11 (integrator complex subunit 11)
- CHTF18 (chromosome transmission fidelity factor 18)
- CENPT (centromere protein T)
- KMT5C (lysine methyltransferase 5C)
- ANP32B (acidic nuclear phosphoprotein 32 family member B)
- NFATC2IP (nuclear factor of activated T cells 2 interacting protein)
- TNPO2 (transportin 2)
- PNN (pinin, desmosome associated protein)
- TAF15 (TATA-box binding protein associated factor 15)
- SPPL2B (signal peptide peptidase like 2B)
- MAZ (MYC associated zinc finger protein)
- CSNK1G2 (casein kinase 1 gamma 2)
- ACIN1 (apoptotic chromatin condensation inducer 1)
- HNRNPAB (heterogeneous nuclear ribonucleoprotein A/B)
- PTOV1 (PTOV1 extended AT-hook containing adaptor protein)
- GIGYF1 (GRB10 interacting GYF protein 1)
- CIZ1 (CDKN1A interacting zinc finger protein 1)
- EHMT2 (euchromatic histone lysine methyltransferase 2)
- HNRNPUL2 (heterogeneous nuclear ribonucleoprotein U like 2)
- CHERP (calcium homeostasis endoplasmic reticulum protein)
- PPP2R3B (protein phosphatase 2 regulatory subunit B''beta)
- CTDNEP1 (CTD nuclear envelope phosphatase 1)
- PBX2 (PBX homeobox 2)
- DUS1L (dihydrouridine synthase 1 like)
- ILF3 (interleukin enhancer binding factor 3)
- SOX12 (SRY-box transcription factor 12)
- PRKRIP1 (PRKR interacting protein 1)
- RNPS1 (RNA binding protein with serine rich domain 1)
- CDK11B (cyclin dependent kinase 11B)
- HNRNPD (heterogeneous nuclear ribonucleoprotein D)
- C1orf35 (chromosome 1 open reading frame 35)
- HNRNPA0 (heterogeneous nuclear ribonucleoprotein A0)
- CPSF1 (cleavage and polyadenylation specific factor 1)
- LENG8 (leukocyte receptor cluster member 8)
- ATXN2L (ataxin 2 like)
- AKAP8L (A-kinase anchoring protein 8 like)
- GTPBP3 (GTP binding protein 3, mitochondrial)
- SYMPK (symplekin scaffold protein)
- DDX51 (DEAD-box helicase 51)
- ANKRD11 (ankyrin repeat domain 11)

Set: Oculopharyngeal muscular dystrophy ORPHA:270
